Organism: Mus musculus
Source: Alliance of Genome Resources disease annotations
Evidence codes: IEA electronic annotation

Associated genes (1):
- Gpc3 (glypican 3): marker via orthology, IEA based on GPC3 (Hsa)

Disease: placental site trophoblastic tumor
A choriocarcinoma that is characterized by low beta-hCG levels and arises from neoplastic transformation of intermediate trophoblastic cells.
Identifier: DOID:3596
Synonyms: placental-site gestational trophoblastic neoplasm; placental-site trophoblastic tumors; placental site trophoblastic tumour; placental trophoblastic tumor; placental trophoblastic tumors
Parent terms: is a choriocarcinoma
